Gene set: PMC5549907-pone.0182866.s002.xlsx-Down-regulated Genes WT-PaKiT03-Table S2 All The Down-Regulated Genes In Wild Type PaKiT03 Cells After IFN-α3 Treatment
Species: Homo sapiens
Database: Enrichr library Rummagene signatures
Study: PMC5549907
Set type: gene sets mined from supplementary tables of open-access papers
Resource: https://rummagene.com/

Labelled down (91):
- AHDC1 (AT-hook DNA binding motif containing 1)
- ANKS4B (ankyrin repeat and sterile alpha motif domain containing 4B)
- ARID3A (AT-rich interaction domain 3A)
- ATOH8 (atonal bHLH transcription factor 8)
- BMP2 (bone morphogenetic protein 2)
- BOK (BCL2 family apoptosis regulator BOK)
- BORCS6 (BLOC-1 related complex subunit 6)
- CBX2 (chromobox 2)
- CHRM4 (cholinergic receptor muscarinic 4)
- CHST3 (carbohydrate sulfotransferase 3)
- CXXC5 (CXXC finger protein 5)
- DDIT4L (DNA damage inducible transcript 4 like)
- DNAJB5 (DnaJ heat shock protein family (Hsp40) member B5)
- DUSP8 (dual specificity phosphatase 8)
- EFNA3 (ephrin A3)
- EFNA4 (ephrin A4)
- EFNB2 (ephrin B2)
- FAM110B (family with sequence similarity 110 member B)
- FAM131B (family with sequence similarity 131 member B)
- FHIP1A (FHF complex subunit HOOK interacting protein 1A)
- FOXG1 (forkhead box G1)
- FOXO6 (forkhead box O6)
- FZD2 (frizzled class receptor 2)
- GADL1 (GAD like acidic amino acid decarboxylase 1)
- GASK1B (golgi associated kinase 1B)
- GDPD1 (glycerophosphodiester phosphodiesterase domain containing 1)
- GPR39 (G protein-coupled receptor 39)
- HNF4A (hepatocyte nuclear factor 4 alpha)
- HOXC8 (homeobox C8)
- IL11 (interleukin 11)
- INHBB (inhibin subunit beta B)
- INSYN2A (inhibitory synaptic factor 2A)
- KCNA4 (potassium voltage-gated channel subfamily A member 4)
- KCNN4 (potassium calcium-activated channel subfamily N member 4)
- KIF26A (kinesin family member 26A)
- KIFC3 (kinesin family member C3)
- KLHL24 (kelch like family member 24)
- L3MBTL3 (L3MBTL histone methyl-lysine binding protein 3)
- LFNG (LFNG O-fucosylpeptide 3-beta-N-acetylglucosaminyltransferase)
- LRRC32 (leucine rich repeat containing 32)
- LYPD1 (LY6/PLAUR domain containing 1)
- MAML3 (mastermind like transcriptional coactivator 3)
- METRNL (meteorin like, glial cell differentiation regulator)
- MEX3A (mex-3 RNA binding family member A)
- MEX3B (mex-3 RNA binding family member B)
- MKX (mohawk homeobox)
- MN1 (MN1 proto-oncogene, transcriptional regulator)
- MOB3B (MOB kinase activator 3B)
- MPPED2 (metallophosphoesterase domain containing 2)
- MXRA8 (matrix remodeling associated 8)
- MYCL (MYCL proto-oncogene, bHLH transcription factor)
- MYCLP1 (MYCL pseudogene 1)
- NOG (noggin)
- NRG1 (neuregulin 1)
- PAK5 (p21 (RAC1) activated kinase 5)
- PALM3 (paralemmin 3)
- PDGFB (platelet derived growth factor subunit B)
- PGBD5 (piggyBac transposable element derived 5)
- PHETA1 (PH domain containing endocytic trafficking adaptor 1)
- PLEKHH3 (pleckstrin homology, MyTH4 and FERM domain containing H3)
- PPARGC1B (PPARG coactivator 1 beta)
- PPP1R3C (protein phosphatase 1 regulatory subunit 3C)
- PRKAR2B (protein kinase cAMP-dependent type II regulatory subunit beta)
- PSPH (phosphoserine phosphatase)
- RHOBTB1 (Rho related BTB domain containing 1)
- RIPOR2 (RHO family interacting cell polarization regulator 2)
- RTL1 (retrotransposon Gag like 1)
- RXFP3 (relaxin family peptide receptor 3)
- S1PR2 (sphingosine-1-phosphate receptor 2)
- SERTAD4 (SERTA domain containing 4)
- SLC22A23 (solute carrier family 22 member 23)
- SLC34A2 (solute carrier family 34 member 2)
- SNN (stannin)
- SS18L1 (SS18L1 subunit of BAF chromatin remodeling complex)
- ST3GAL5 (ST3 beta-galactoside alpha-2,3-sialyltransferase 5)
- SYBU (syntabulin)
- TENT5B (terminal nucleotidyltransferase 5B)
- TIAM2 (TIAM Rac1 associated GEF 2)
- TMEM119 (transmembrane protein 119)
- TMEM200A (transmembrane protein 200A)
- TMEM52B (transmembrane protein 52B)
- TRAF4 (TNF receptor associated factor 4)
- VEPH1 (ventricular zone expressed PH domain containing 1)
- WNT2B (Wnt family member 2B)
- WNT5A (Wnt family member 5A)
- WNT7B (Wnt family member 7B)
- ZBTB7B (zinc finger and BTB domain containing 7B)
- ZNF395 (zinc finger protein 395)
- ZNF608 (zinc finger protein 608)
- ZNF697 (zinc finger protein 697)
- ZSCAN2 (zinc finger and SCAN domain containing 2)
